Organism: Homo sapiens
Source: miEAA, GO Annotations indirect mature

microRNAs (297):
hsa-let-7a-5p, hsa-let-7b-5p, hsa-miR-1-3p, hsa-miR-100-3p, hsa-miR-106a-3p, hsa-miR-106b-5p, hsa-miR-1182, hsa-miR-1208, hsa-miR-124-3p, hsa-miR-1247-3p, hsa-miR-1248, hsa-miR-1249-5p, hsa-miR-125b-5p, hsa-miR-1277-5p, hsa-miR-1279, hsa-miR-128-3p, hsa-miR-129-5p, hsa-miR-1295b-5p, hsa-miR-1297, hsa-miR-1303, hsa-miR-1304-3p, hsa-miR-1305, hsa-miR-130b-3p, hsa-miR-134-5p, hsa-miR-1343-5p,
hsa-miR-135a-5p, hsa-miR-138-5p, hsa-miR-148a-5p, hsa-miR-148b-3p, hsa-miR-155-5p, hsa-miR-16-5p, hsa-miR-17-5p, hsa-miR-1827, hsa-miR-185-5p, hsa-miR-190a-3p, hsa-miR-1910-3p, hsa-miR-1912-3p, hsa-miR-1915-3p, hsa-miR-1915-5p, hsa-miR-192-5p, hsa-miR-193a-5p, hsa-miR-197-3p, hsa-miR-19a-3p, hsa-miR-19b-3p, hsa-miR-204-5p, hsa-miR-205-5p, hsa-miR-20a-5p, hsa-miR-20b-5p, hsa-miR-211-5p, hsa-miR-214-3p,
hsa-miR-214-5p, hsa-miR-215-5p, hsa-miR-219a-5p, hsa-miR-219b-3p, hsa-miR-223-3p, hsa-miR-2276-3p, hsa-miR-2355-3p, hsa-miR-2681-5p, hsa-miR-26a-5p, hsa-miR-26b-5p, hsa-miR-27a-3p, hsa-miR-27b-3p, hsa-miR-29a-3p, hsa-miR-302a-3p, hsa-miR-302f, hsa-miR-30b-5p, hsa-miR-3118, hsa-miR-3119, hsa-miR-3121-5p, hsa-miR-3123, hsa-miR-3126-5p, hsa-miR-3130-3p, hsa-miR-3136-5p, hsa-miR-3150a-3p, hsa-miR-3152-5p,
hsa-miR-3157-3p, hsa-miR-3161, hsa-miR-3167, hsa-miR-3174, hsa-miR-3175, hsa-miR-3176, hsa-miR-3190-5p, hsa-miR-32-3p, hsa-miR-324-5p, hsa-miR-329-3p, hsa-miR-331-3p, hsa-miR-335-3p, hsa-miR-335-5p, hsa-miR-338-5p, hsa-miR-33a-3p, hsa-miR-33a-5p, hsa-miR-33b-3p, hsa-miR-33b-5p, hsa-miR-34a-5p, hsa-miR-34c-5p, hsa-miR-3610, hsa-miR-3612, hsa-miR-362-3p, hsa-miR-3664-3p, hsa-miR-367-5p,
hsa-miR-3677-5p, hsa-miR-371a-5p, hsa-miR-371b-5p, hsa-miR-372-5p, hsa-miR-373-5p, hsa-miR-374a-5p, hsa-miR-376c-3p, hsa-miR-377-3p, hsa-miR-3909, hsa-miR-3919, hsa-miR-3922-3p, hsa-miR-3926, hsa-miR-3929, hsa-miR-3941, hsa-miR-3973, hsa-miR-3976, hsa-miR-409-5p, hsa-miR-4280, hsa-miR-4287, hsa-miR-4312, hsa-miR-4423-5p, hsa-miR-4433a-3p, hsa-miR-4433a-5p, hsa-miR-4433b-5p, hsa-miR-4439,
hsa-miR-4446-3p, hsa-miR-4455, hsa-miR-4465, hsa-miR-4478, hsa-miR-450b-5p, hsa-miR-4513, hsa-miR-4527, hsa-miR-4635, hsa-miR-4646-3p, hsa-miR-4649-3p, hsa-miR-4656, hsa-miR-4659a-5p, hsa-miR-4659b-5p, hsa-miR-4667-5p, hsa-miR-4685-3p, hsa-miR-4686, hsa-miR-4695-5p, hsa-miR-4699-5p, hsa-miR-4700-5p, hsa-miR-4704-3p, hsa-miR-4709-3p, hsa-miR-4721, hsa-miR-4722-5p, hsa-miR-4755-5p, hsa-miR-4768-3p,
hsa-miR-4772-3p, hsa-miR-4774-3p, hsa-miR-4776-3p, hsa-miR-4780, hsa-miR-4782-3p, hsa-miR-4789-3p, hsa-miR-4789-5p, hsa-miR-4793-3p, hsa-miR-4793-5p, hsa-miR-4796-3p, hsa-miR-4802-5p, hsa-miR-483-5p, hsa-miR-485-5p, hsa-miR-493-3p, hsa-miR-498-5p, hsa-miR-5000-5p, hsa-miR-5003-3p, hsa-miR-5006-3p, hsa-miR-5007-3p, hsa-miR-500b-3p, hsa-miR-501-5p, hsa-miR-5011-5p, hsa-miR-5088-3p, hsa-miR-5091, hsa-miR-510-5p,
hsa-miR-512-5p, hsa-miR-5189-3p, hsa-miR-518a-5p, hsa-miR-5197-5p, hsa-miR-519d-3p, hsa-miR-520g-3p, hsa-miR-520h, hsa-miR-527, hsa-miR-544a, hsa-miR-545-3p, hsa-miR-548a-5p, hsa-miR-548ab, hsa-miR-548ad-5p, hsa-miR-548ae-5p, hsa-miR-548ak, hsa-miR-548am-5p, hsa-miR-548ap-5p, hsa-miR-548aq-5p, hsa-miR-548ar-5p, hsa-miR-548as-5p, hsa-miR-548au-5p, hsa-miR-548ay-5p, hsa-miR-548b-5p, hsa-miR-548bb-5p, hsa-miR-548c-5p,
hsa-miR-548d-5p, hsa-miR-548h-5p, hsa-miR-548i, hsa-miR-548j-5p, hsa-miR-548o-5p, hsa-miR-548q, hsa-miR-548s, hsa-miR-548w, hsa-miR-548y, hsa-miR-5586-3p, hsa-miR-5589-3p, hsa-miR-559, hsa-miR-5590-5p, hsa-miR-561-3p, hsa-miR-5680, hsa-miR-5690, hsa-miR-5692a, hsa-miR-5739, hsa-miR-603, hsa-miR-607, hsa-miR-6072, hsa-miR-613, hsa-miR-615-3p, hsa-miR-616-5p, hsa-miR-623,
hsa-miR-630, hsa-miR-643, hsa-miR-650, hsa-miR-6501-5p, hsa-miR-6503-5p, hsa-miR-6511a-5p, hsa-miR-6513-3p, hsa-miR-6514-3p, hsa-miR-6515-5p, hsa-miR-6516-3p, hsa-miR-664a-3p, hsa-miR-665, hsa-miR-6729-3p, hsa-miR-6734-3p, hsa-miR-6738-3p, hsa-miR-6741-5p, hsa-miR-6749-3p, hsa-miR-6758-5p, hsa-miR-676-3p, hsa-miR-6760-3p, hsa-miR-6761-5p, hsa-miR-6763-5p, hsa-miR-6764-5p, hsa-miR-6766-3p, hsa-miR-6780b-3p,
hsa-miR-6797-5p, hsa-miR-6808-5p, hsa-miR-6811-3p, hsa-miR-6818-3p, hsa-miR-6825-5p, hsa-miR-6828-3p, hsa-miR-6852-3p, hsa-miR-6852-5p, hsa-miR-6855-3p, hsa-miR-6856-5p, hsa-miR-6857-3p, hsa-miR-6864-5p, hsa-miR-6873-5p, hsa-miR-6875-5p, hsa-miR-6882-5p, hsa-miR-6884-5p, hsa-miR-6886-3p, hsa-miR-6891-3p, hsa-miR-6893-5p, hsa-miR-7106-5p, hsa-miR-7107-5p, hsa-miR-7113-5p, hsa-miR-7160-5p, hsa-miR-744-3p, hsa-miR-744-5p,
hsa-miR-759, hsa-miR-765, hsa-miR-767-3p, hsa-miR-767-5p, hsa-miR-7845-5p, hsa-miR-7851-3p, hsa-miR-7977, hsa-miR-8063, hsa-miR-8089, hsa-miR-8485, hsa-miR-874-3p, hsa-miR-874-5p, hsa-miR-876-5p, hsa-miR-877-3p, hsa-miR-891a-3p, hsa-miR-9-5p, hsa-miR-92a-3p, hsa-miR-93-5p, hsa-miR-938, hsa-miR-939-5p, hsa-miR-940, hsa-miR-96-5p

microRNA set: apolipoprotein binding (GO:0034185)
